Organism: Rattus norvegicus
Source: miEAA, GO Annotations indirect mature

microRNAs (5):
rno-miR-132-3p rno-miR-145-5p rno-miR-206-3p rno-miR-212-3p rno-miR-433-3p

microRNA set: Hsp90 protein binding (GO:0051879)
